# PMC3039688__F7

Organism: Homo sapiens
Source: Harmonizome dataset PFOCR Pathway Figure Associations 2023
Set type: pathway

Mapping Protein Interactions between Dengue Virus and Its Human and Insect Hosts (Pathway Figure Optical Character Recognition, )

Genes (26):
- CISH (cytokine inducible SH2 containing protein)
- PTPRC (protein tyrosine phosphatase receptor type C)
- IFNA5 (interferon alpha 5)
- IRF9 (interferon regulatory factor 9)
- IFNGR1 (interferon gamma receptor 1)
- IFNA2 (interferon alpha 2)
- IFNGR2 (interferon gamma receptor 2)
- IFNAR1 (interferon alpha and beta receptor subunit 1)
- PTPN6 (protein tyrosine phosphatase non-receptor type 6)
- IFNG (interferon gamma)
- SOCS5 (suppressor of cytokine signaling 5)
- SOCS1 (suppressor of cytokine signaling 1)
- IFNA8 (interferon alpha 8)
- SOCS2 (suppressor of cytokine signaling 2)
- TYK2 (tyrosine kinase 2)
- STAT1 (signal transducer and activator of transcription 1)
- PTPN11 (protein tyrosine phosphatase non-receptor type 11)
- SOCS6 (suppressor of cytokine signaling 6)
- JAK1 (Janus kinase 1)
- STAT3 (signal transducer and activator of transcription 3)
- IFNB1 (interferon beta 1)
- STAT2 (signal transducer and activator of transcription 2)
- JAK2 (Janus kinase 2)
- PTPN2 (protein tyrosine phosphatase non-receptor type 2)
- IFNAR2 (interferon alpha and beta receptor subunit 2)
- SOCS3 (suppressor of cytokine signaling 3)

Study: PMC3039688
Link: https://pfocr.wikipathways.org/figures/PMC3039688__F7.html
